Organism: Mus musculus
Source: miEAA, miRTarBase mature

microRNAs (1):
mmu-miR-741-3p

microRNA set: Rrm2b
